magnesium ion transport
Arabidopsis thaliana, Gene Ontology annotations

The directed movement of magnesium (Mg) ions into, out of or within a cell, or between cells, by means of some agent such as a transporter or pore.

Identifier: GO:0015693
Parent terms: is a metal ion transport
Child terms with annotated genes: magnesium ion transmembrane transport (21)
Aspect: biological process
Evidence codes: IBA biological aspect of ancestor; IEA electronic annotation; ISS sequence or structural similarity; TAS traceable author statement

Genes annotated directly (10):
- AT4G13800 (magnesium transporter NIPA (DUF803)): involved in, IEA; IBA; ISS PMID:17166836
- AT5G11960 (magnesium transporter, putative (DUF803)): involved in, IEA; IBA; ISS PMID:17166836
- AT3G26670 (magnesium transporter, putative (DUF803)): involved in, IEA; ISS PMID:17166836
- AT2G21120 (magnesium transporter, putative (DUF803)): involved in, IEA; IBA; ISS PMID:17166836
- MHX (magnesium/proton exchanger): acts upstream of or within, TAS PMID:11500563
- AT1G34470 (magnesium transporter, putative (DUF803)): involved in, IEA; IBA; ISS PMID:17166836
- AT4G38730 (magnesium transporter, putative (DUF803)): involved in, IEA; IBA; ISS PMID:17166836
- AT4G09640 (magnesium transporter, putative (DUF803)): involved in, IEA; IBA; ISS PMID:17166836
- AT1G71900 (magnesium transporter, putative (DUF803)): involved in, IEA; IBA; ISS PMID:17166836
- AT3G23870 (magnesium transporter NIPA (DUF803)): involved in, IEA; IBA; ISS PMID:17166836

Genes annotated directly: involved in, IBA (11):
- AT5G09710 (miscRNA)
- AT5G09720 (Magnesium transporter CorA-like family protein)
- MGT1 (magnesium transporter 1)
- MGT10 (magnesium (Mg) transporter 10)
- MGT2 (magnesium transporter 2)
- MGT3 (magnesium transporter 3)
- MGT4 (magnesium transporter 4)
- MGT5 (magnesium transport 5)
- MGT6 (magnesium transporter 6)
- MGT7 (magnesium transporter 7)
- MGT9 (magnesium transporter 9)

Further genes annotated to more specific terms (1):
- AT1G64150 (Uncharacterized protein family (UPF0016))
